abnormal third ventricle morphology
Mus musculus, Mouse Genome Informatics, Mammalian Phenotype annotations of single-gene genotypes

any structural anomaly of the narrow cleft inferior to the corpus callosum, within the diencephalon, between the paired thalami; its floor is formed by the hypothalamus, its anterior wall by the lamina terminalis, and its roof by ependyma; it communicates with the fourth ventricle by the cerebral aqueduct, and with the lateral ventricles by the interventricular foramina

Identifier: MP:0000826
Synonyms: abnormal 3rd ventricle morphology; abnormal ventriculus tertius morphology
Parent terms: is a abnormal brain ventricle morphology; is a abnormal diencephalon morphology
Child terms with annotated genes: dilated third ventricle (36); enlarged third ventricle (27); absent third ventricle (1); small third ventricle (1)

Genes whose perturbation gives this phenotype (20):
- Adamts3 (ADAM metallopeptidase with thrombospondin type 1 motif 3): Adamts3<tm1b(KOMP)Wtsi>/Adamts3<tm1b(KOMP)Wtsi>
- Uchl5 (ubiquitin carboxyl-terminal esterase L5): Uchl5<Gt(OST447189)Lex>/Uchl5<Gt(OST447189)Lex> PMID:21048919
- Psen1 (presenilin 1): Psen1<tm1Shn>/Psen1<tm1Shn> PMID:9160754
- Coro1c (coronin, actin binding protein 1C): Coro1c<tm1a(KOMP)Wtsi>/Coro1c<tm1a(KOMP)Wtsi>
- Sox3 (SRY (sex determining region Y)-box 3): Sox3<tm1Rlb>/Sox3<tm1Rlb> PMID:14981518; Sox3<tm1Rlb>/Y PMID:14981518
- Tuba1a (tubulin, alpha 1A): Tuba1a<em1Rstot>/Tuba1a<em1Rstot> PMID:31386652; Tuba1a<em2Rstot>/Tuba1a<em2Rstot> PMID:31386652
- Arhgap35 (Rho GTPase activating protein 35): Arhgap35<tm1Jset>/Arhgap35<tm1Jset> PMID:11044403
- Otx2 (orthodenticle homeobox 2): Otx2<tm1Sia>/Otx2<+> PMID:7590242
- Napa (N-ethylmaleimide sensitive fusion protein attachment protein alpha): Napa<hyh>/Napa<hyh> PMID:14758363
- Rb1 (RB transcriptional corepressor 1): Rb1<tm1Tyj>/Rb1<tm1Tyj> PMID:16449662; Rb1<tm1Dwg>/Rb1<tm1Dwg> PMID:16449662
- Casp9 (caspase 9): Casp9<tm1Flv>/Casp9<tm1Flv> PMID:9708735
- Apaf1 (apoptotic peptidase activating factor 1): Apaf1<tm1Mak>/Apaf1<tm1Mak> PMID:9753321
- Otx1 (orthodenticle homeobox 1): Otx1<tm1Sia>/Otx1<tm1Sia> PMID:9077465
- Foxc1 (forkhead box C1): Foxc1<ch>/Foxc1<ch>
- Myo9a (myosin IXa): Myo9a<tm1.2Bah>/Myo9a<tm1.2Bah> PMID:19828736
- Smarcc1 (SWI/SNF related BAF chromatin remodeling complex subunit C1): Smarcc1<tm1Rhs>/Smarcc1<+> PMID:11604513
- Rala (Ras like proto-oncogene A): Rala<tm1a(EUCOMM)Wtsi>/Rala<tm1a(EUCOMM)Wtsi>
- Dlg5 (discs large MAGUK scaffold protein 5): Dlg5<tm1Vv>/Dlg5<tm1Vv> PMID:17765678
- Otp (orthopedia homeobox): Otp<tm1Tlu>/Otp<tm1Tlu> PMID:11071765
- Slx4 (SLX4 structure-specific endonuclease subunit): Slx4<tm1a(EUCOMM)Wtsi>/Slx4<tm1a(EUCOMM)Wtsi> PMID:21240276

Further genes annotated to more specific terms (60):
Arl2bp, Arnt2, Arx, Atp1b2, Atxn1l, Bbs1, Bbs2, Bbs4, Bbs7, Ccdc39, Celsr2, Cep55, Cfap43, Chd7, Col18a1, Dhcr7, Dpcd, Dscam, E2f5, Emx2, Fzd3, Gmnc, Hsf1, Hsf2, Htt,
hy1, inad, Kif6, Lrrc4b, Map1b, Mboat7, Mcidas, Mkks, Msx1, Myh10, Ncoa6, Ncor1, Nek1, Nfia, Nfix, Nme7, Nosip, Npas3, Ophn1, p23-ST1, Pfdn5, Pkd1, Rnd3, Scrib, Sh3pxd2a,
Slc17a6, Sox2, Spag6l, Sspo, Ssr2, Ulk4, Usp18, Vangl2, Wdfy3, Zic5
